Blepharochalasis
Homo sapiens, Human Phenotype Ontology gene annotations

Blepharochalasis is characterized by recurrent, non-painful, nonerythematous episodes of eyelid edema. It has been divided into hypertrophic and atrophic forms. In the hypertrophic form recurrent edema results in orbital fat herniation through a weakened orbital septum. Most patients who have blepharochalasis present in an atrophic condition with atrophy of redundant eyelid skin and superior nasal fat pads.

Identifier: HP:0010749
Synonyms: Saggy upper eyelid skin
Parent terms: is a Palpebral edema

Genes with this phenotype in their diseases (8):
- ADAMTS2 (ADAM metallopeptidase with thrombospondin type 1 motif 2): Ehlers-Danlos syndrome, dermatosparaxis type (OMIM:225410, 3/10)
- CDH11 (cadherin 11): Branchioskeletogenital syndrome (ORPHA:1299, very frequent)
- COL1A1 (collagen type I alpha 1 chain): Classical Ehlers-Danlos syndrome (ORPHA:287, occasional)
- COL5A1 (collagen type V alpha 1 chain): Classical Ehlers-Danlos syndrome (ORPHA:287, occasional)
- COL5A2 (collagen type V alpha 2 chain): Classical Ehlers-Danlos syndrome (ORPHA:287, occasional)
- EFEMP1 (EGF-like fibulin extracellular matrix protein 1): cutis laxa, autosomal recessive, type 1d (OMIM:620780, 1/1)
- FBXO11 (F-box protein 11): intellectual developmental disorder with dysmorphic facies and behavioral abnormalities (OMIM:618089, 1/20)
- GSN (gelsolin): AGel amyloidosis (ORPHA:85448, occasional)
